Organism: Homo sapiens
Source: GeneSigDB
Tissue: Leukemia
Study organism: Human
Platform: affy_HG-U95Av2
Source paper: PMID 16597596, TableS3-11

Genes (49):
- RRAGD (Ras related GTP binding D)
- LTBP1 (latent transforming growth factor beta binding protein 1)
- FTO (FTO alpha-ketoglutarate dependent dioxygenase)
- GMFB (glia maturation factor beta)
- SLC35G6 (solute carrier family 35 member G6)
- RAB31 (RAB31, member RAS oncogene family)
- PECAM1 (platelet and endothelial cell adhesion molecule 1)
- CALCOCO2 (calcium binding and coiled-coil domain 2)
- HLA-DMB (major histocompatibility complex, class II, DM beta)
- RASGRP3 (RAS guanyl releasing protein 3)
- KLF9 (KLF transcription factor 9)
- HLA-A (major histocompatibility complex, class I, A)
- CASP3 (caspase 3)
- PBX3 (PBX homeobox 3)
- MYOF (myoferlin)
- HLA-DQB1 (major histocompatibility complex, class II, DQ beta 1)
- POLR2B (RNA polymerase II subunit B)
- ALDH2 (aldehyde dehydrogenase 2 family member)
- CAT (catalase)
- ADM (adrenomedullin)
- COL4A5 (collagen type IV alpha 5 chain)
- HOXA10 (homeobox A10)
- APP (amyloid beta precursor protein)
- HLA-DRA (major histocompatibility complex, class II, DR alpha)
- SMC4 (structural maintenance of chromosomes 4)
- DYNC2LI1 (dynein cytoplasmic 2 light intermediate chain 1)
- SERPINB6 (serpin family B member 6)
- GSTM5 (glutathione S-transferase mu 5)
- SLC12A2 (solute carrier family 12 member 2)
- RO60 (Ro60, Y RNA binding protein)
- HLA-DPB1 (major histocompatibility complex, class II, DP beta 1)
- PICALM (phosphatidylinositol binding clathrin assembly protein)
- CD1D (CD1d molecule)
- EFR3A (EFR3 homolog A)
- CAPZB (capping actin protein of muscle Z-line subunit beta)
- USP24 (ubiquitin specific peptidase 24)
- TP53BP2 (tumor protein p53 binding protein 2)
- BST1 (bone marrow stromal cell antigen 1)
- FGL2 (fibrinogen like 2)
- CXCL2 (C-X-C motif chemokine ligand 2)
- MYB (MYB proto-oncogene, transcription factor)
- NCF2 (neutrophil cytosolic factor 2)
- CKAP4 (cytoskeleton associated protein 4)
- IMPA1 (inositol monophosphatase 1)
- HLA-B (major histocompatibility complex, class I, B)
- HCK (HCK proto-oncogene, Src family tyrosine kinase)
- HLA-DPA1 (major histocompatibility complex, class II, DP alpha 1)
- HLA-DRB3 (major histocompatibility complex, class II, DR beta 3)
- BCL6 (BCL6 transcription repressor)

Signature: Leukemia_Wilson06_50genes_DifferentialClusterA2
Table S3.1. Genes with differential expression patterns between the VxInsight cluster A and the rest of the cases
